# whole body

Organism: Homo sapiens
Source: Harmonizome dataset TISSUES Curated Tissue Protein Expression Evidence Scores
Set type: tissue
Association: protein-tissue associations by integrating evidence from manual literature curation
Measurement: association by literature curation

The main part of an animal body especially as distinguished from limbs and head. (BRENDA Tissue and Enzyme Source Ontology, BTO_0001489)

Genes (2164):
A1BG, A1CF, A2M, A2ML1, A4GALT, A4GNT, AAAS, AACS, AADAC, AADACL2, AADACL3, AADAT, AAGAB, AAK1, AAMDC, AAMP, AANAT, AARS1, AARS2, AARSD1, AASDH, AASDHPPT, AASS, AATF, ABAT,
ABCA1, ABCA10, ABCA11P, ABCA12, ABCA13, ABCA2, ABCA3, ABCA4, ABCA5, ABCA6, ABCA7, ABCA8, ABCA9, ABCB1, ABCB10, ABCB4, ABCB5, ABCB6, ABCB7, ABCB8, ABCB9, ABCC1, ABCC10, ABCC11, ABCC12,
ABCC13, ABCC2, ABCC3, ABCC4, ABCC5, ABCC6, ABCC8, ABCD1, ABCD2, ABCD3, ABCD4, ABCE1, ABCF1, ABCF2, ABCF3, ABCG1, ABCG2, ABCG4, ABCG5, ABCG8, ABHD1, ABHD10, ABHD11, ABHD12, ABHD12B,
ABHD13, ABHD14A, ABHD14B, ABHD15, ABHD16A, ABHD17A, ABHD17AP1, ABHD17B, ABHD17C, ABHD18, ABHD2, ABHD3, ABHD4, ABHD5, ABHD6, ABHD8, ABI1, ABI2, ABI3, ABI3BP, ABL1, ABL2, ABLIM1, ABLIM2, ABLIM3,
ABO, ABR, ABRA, ABT1, ABTB2, ABTB3, ACAA1, ACAA2, ACACA, ACACB, ACAD10, ACAD11, ACAD8, ACAD9, ACADL, ACADM, ACADS, ACADSB, ACADVL, ACAN, ACAP1, ACAP2, ACAP3, ACAT1, ACAT2,
ACBD3, ACBD4, ACBD5, ACBD6, ACBD7, ACD, ACE, ACE2, ACER2, ACER3, ACHE, ACIN1, ACKR1, ACKR3, ACLY, ACMSD, ACO1, ACO2, ACOT1, ACOT11, ACOT12, ACOT13, ACOT2, ACOT4, ACOT7,
ACOT8, ACOT9, ACOX1, ACOX2, ACOX3, ACOXL, ACP1, ACP2, ACP3, ACP4, ACP5, ACP6, ACR, ACRV1, ACSBG1, ACSBG2, ACSF2, ACSF3, ACSL1, ACSL3, ACSL4, ACSL5, ACSL6, ACSM2A, ACSM2B,
ACSM3, ACSM5, ACSM6, ACSS1, ACSS2, ACSS3, ACT, ACTA1, ACTA2, ACTB, ACTBL2, ACTC1, ACTG1, ACTG2, ACTL6A, ACTL6B, ACTL7A, ACTL7B, ACTL8, ACTL9, ACTN1, ACTN2, ACTN4, ACTR10, ACTR1A,
ACTR1B, ACTR2, ACTR3, ACTR3B, ACTR3C, ACTR5, ACTR6, ACTR8, ACTRT1, ACTRT2, ACTRT3, ACVR1, ACVR1B, ACVR2A, ACVR2B, ACVRL1, ACY3, ACYP1, ACYP2, ADA, ADAD1, ADAD2, ADAM10, ADAM11, ADAM12,
ADAM15, ADAM17, ADAM18, ADAM19, ADAM2, ADAM20, ADAM21, ADAM22, ADAM23, ADAM28, ADAM29, ADAM30, ADAM32, ADAM33, ADAM5, ADAM7, ADAM8, ADAM9, ADAMDEC1, ADAMTS1, ADAMTS12, ADAMTS13, ADAMTS14, ADAMTS16, ADAMTS17,
ADAMTS18, ADAMTS2, ADAMTS20, ADAMTS3, ADAMTS4, ADAMTS5, ADAMTS6, ADAMTS7, ADAMTS8, ADAMTS9, ADAMTSL1, ADAMTSL2, ADAMTSL3, ADAMTSL4, ADAMTSL5, ADAP1, ADAP2, ADAR, ADARB1, ADARB2, ADAT1, ADAT2, ADAT3, ADCK1, ADCK2,
ADCK5, ADCY1, ADCY10, ADCY2, ADCY3, ADCY4, ADCY5, ADCY6, ADCY7, ADCY8, ADCY9, ADCYAP1, ADCYAP1R1, ADD1, ADD2, ADD3, ADGB, ADGRA1, ADGRA2, ADGRA3, ADGRB1, ADGRB2, ADGRB3, ADGRD1, ADGRE1,
ADGRE5, ADGRF1, ADGRF2P, ADGRF3, ADGRF4, ADGRF5, ADGRG1, ADGRG2, ADGRG3, ADGRG4, ADGRG5, ADGRG6, ADGRG7, ADGRL1, ADGRL2, ADGRL3, ADGRL4, ADGRV1, ADH1A, ADH1B, ADH4, ADH5, ADH6, ADH7, ADHFE1,
ADI1, ADIPOQ, ADIPOR1, ADIPOR2, ADIRF, ADK, ADM, ADM2, ADM5, ADNP, ADNP2, ADO, ADORA1, ADORA2A, ADORA2B, ADORA3, ADPGK, ADPRH, ADPRHL1, ADPRM, ADPRS, ADRA1A, ADRA1B, ADRA1D, ADRA2A,
ADRA2C, ADRB1, ADRB2, ADRB3, ADRM1, ADSL, ADSS1, ADSS2, ADTRP, AEBP1, AEBP2, AEN, AFAP1, AFAP1L1, AFAP1L2, AFF1, AFF2, AFF3, AFF4, AFG3L2, AFM, AFMID, AFP, AFTPH, AGA,
AGAP1, AGAP11, AGAP2, AGAP3, AGBL1, AGBL2, AGBL3, AGBL4, AGBL5, AGER, AGFG1, AGFG2, AGGF1, AGK, AGL, AGMAT, AGMO, AGO1, AGO2, AGO3, AGO4, AGPAT1, AGPAT2, AGPAT3, AGPAT4,
AGPAT5, AGPS, AGR2, AGR3, AGRN, AGRP, AGT, AGTPBP1, AGTR1, AGTR2, AGTRAP, AGXT, AGXT2, AHCTF1, AHCY, AHCYL1, AHCYL2, AHDC1, AHI1, AHNAK, AHNAK2, AHR, AHRR, AHSA1, AHSA2P,
AHSG, AHSP, AICDA, AIDA, AIF1, AIF1L, AIFM1, AIFM2, AIFM3, AIG1, AIM2, AIMP1, AIMP2, AIP, AIPL1, AIRE, AJAP1, AJUBA, AK1, AK2, AK3, AK5, AK6, AK7, AK8,
AK9, AKAP1, AKAP10, AKAP11, AKAP12, AKAP13, AKAP14, AKAP17A, AKAP19, AKAP3, AKAP4, AKAP5, AKAP6, AKAP7, AKAP8, AKAP8L, AKAP9, AKIP1, AKIRIN1, AKIRIN2, AKNA, AKNAD1, AKR1A1, AKR1B1, AKR1B10,
AKR1B15, AKR1C1, AKR1C2, AKR1C3, AKR1C4, AKR1C8, AKR1D1, AKR1E2, AKR7A2, AKR7A3, AKR7L, AKT1, AKT1S1, AKT2, AKT3, AKTIP, ALAD, ALAS1, ALAS2, ALB, ALCAM, ALDH16A1, ALDH18A1, ALDH1A1, ALDH1A2,
ALDH1A3, ALDH1B1, ALDH1L1, ALDH1L2, ALDH2, ALDH3A1, ALDH3A2, ALDH3B1, ALDH3B2, ALDH4A1, ALDH5A1, ALDH6A1, ALDH7A1, ALDH8A1, ALDH9A1, ALDOA, ALDOC, ALG1, ALG10, ALG11, ALG12, ALG13, ALG14, ALG1L1P, ALG2,
ALG3, ALG5, ALG6, ALG8, ALG9, ALK, ALKBH1, ALKBH2, ALKBH3, ALKBH4, ALKBH5, ALKBH6, ALKBH7, ALKBH8, ALLC, ALMS1, ALOX12, ALOX12B, ALOX15, ALOX15B, ALOX5, ALOX5AP, ALOXE3, ALPG, ALPI,
ALPK1, ALPK2, ALPK3, ALPL, ALPP, ALS2, ALS2CL, ALX1, ALX3, ALX4, ALYREF, AMACR, AMBN, AMBP, AMBRA1, AMD1, AMDHD1, AMDHD2, AMELX, AMELY, AMER1, AMER2, AMER3, AMFR, AMH,
AMHR2, AMIGO1, AMIGO2, AMMECR1, AMOT, AMOTL1, AMOTL2, AMPD1, AMPD2, AMPD3, AMPH, AMT, AMY1A, AMY1B, AMY1C, AMY2A, AMY2B, AMZ1, AMZ2, ANAPC1, ANAPC10, ANAPC11, ANAPC13, ANAPC15, ANAPC16,
ANAPC2, ANAPC4, ANAPC5, ANAPC7, ANG, ANGPT1, ANGPT2, ANGPT4, ANGPTL1, ANGPTL2, ANGPTL3, ANGPTL4, ANGPTL5, ANGPTL6, ANGPTL7, ANK1, ANK2, ANK3, ANKAR, ANKDD1A, ANKEF1, ANKFY1, ANKH, ANKHD1, ANKIB1,
ANKLE2, ANKMY1, ANKMY2, ANKRA2, ANKRD1, ANKRD11, ANKRD12, ANKRD13A, ANKRD13B, ANKRD13C, ANKRD13D, ANKRD17, ANKRD19P, ANKRD2, ANKRD20A1, ANKRD20A3P, ANKRD23, ANKRD26, ANKRD27, ANKRD28, ANKRD33, ANKRD34A, ANKRD34B, ANKRD37, ANKRD42,
ANKRD46, ANKRD49, ANKRD54, ANKRD6, ANKRD7, ANKS1A, ANKS1B, ANKS4B, ANKS6, ANKZF1, ANLN, ANO1, ANO10, ANO2, ANO3, ANO4, ANO5, ANO6, ANO8, ANO9, ANOS1, ANP32A, ANP32B, ANP32D, ANP32E,
ANPEP, ANTXR1, ANTXR2, ANXA1, ANXA10, ANXA11, ANXA13, ANXA2, ANXA3, ANXA4, ANXA5, ANXA6, ANXA7, ANXA8, ANXA8L1, ANXA9, AOAH, AOC2, AOC3, AOPEP, AOX1, AP1AR, AP1B1, AP1G1, AP1G2,
AP1M1, AP1M2, AP1S1, AP1S2, AP1S3, AP2A1, AP2A2, AP2B1, AP2M1, AP2S1, AP3B1, AP3B2, AP3D1, AP3M1, AP3M2, AP3S1, AP3S2, AP4B1, AP4E1, AP4M1, AP4S1, AP5M1, AP5S1, AP5Z1, APAF1,
APBA1, APBA2, APBA3, APBB1, APBB1IP, APBB2, APBB3, APC, APC2, APCDD1, APCDD1L, APCS, APEH, APEX1, APEX2, APH1A, APH1B, API5, APIP, APLF, APLN, APLNR, APLP1, APLP2, APMAP,
APOA1, APOA2, APOA4, APOA5, APOB, APOBEC1, APOBEC2, APOBEC3A, APOBEC3B, APOBEC3C, APOBEC3D, APOBEC3F, APOBEC3G, APOBEC3H, APOBEC4, APOBR, APOC1, APOC2, APOC3, APOC4, APOD, APOE, APOF, APOH, APOL1,
APOL2, APOL3, APOL4, APOL5, APOL6, APOLD1, APOM, APOO, APP, APPBP2, APPL1, APPL2, APRG1, APRT, APTX, AQP1, AQP10, AQP11, AQP12A, AQP2, AQP3, AQP4, AQP5, AQP6, AQP7,
AQP8, AQP9, AQR, AR, ARAF, ARAP1, ARAP2, ARAP3, ARCN1, AREG, AREL1, ARF1, ARF3, ARF4, ARF5, ARF6, ARFGAP1, ARFGAP2, ARFGAP3, ARFGEF1, ARFGEF2, ARFGEF3, ARFIP1, ARFIP2, ARFRP1,
ARG1, ARG2, ARGLU1, ARHGAP1, ARHGAP10, ARHGAP11A, ARHGAP11B, ARHGAP12, ARHGAP15, ARHGAP17, ARHGAP18, ARHGAP19, ARHGAP20, ARHGAP21, ARHGAP22, ARHGAP23, ARHGAP24, ARHGAP25, ARHGAP26, ARHGAP27, ARHGAP28, ARHGAP29, ARHGAP30, ARHGAP31, ARHGAP32,
ARHGAP33, ARHGAP35, ARHGAP36, ARHGAP39, ARHGAP4, ARHGAP42, ARHGAP44, ARHGAP5, ARHGAP6, ARHGAP8, ARHGAP9, ARHGDIA, ARHGDIB, ARHGDIG, ARHGEF1, ARHGEF10, ARHGEF10L, ARHGEF11, ARHGEF12, ARHGEF15, ARHGEF16, ARHGEF17, ARHGEF18, ARHGEF19, ARHGEF2,
ARHGEF25, ARHGEF26, ARHGEF28, ARHGEF3, ARHGEF33, ARHGEF37, ARHGEF38, ARHGEF39, ARHGEF4, ARHGEF40, ARHGEF5, ARHGEF6, ARHGEF7, ARHGEF9, ARID1A, ARID1B, ARID2, ARID3A, ARID3B, ARID4A, ARID4B, ARID5A, ARID5B, ARIH1, ARIH2,
ARIH2OS, ARL1, ARL10, ARL11, ARL13A, ARL13B, ARL14, ARL14EP, ARL15, ARL16, ARL17A, ARL17B, ARL2, ARL2BP, ARL3, ARL4A, ARL4C, ARL4D, ARL5A, ARL5B, ARL6, ARL6IP1, ARL6IP4, ARL6IP5, ARL6IP6,
ARL8A, ARL8B, ARLN, ARMC1, ARMC10, ARMC12, ARMC3, ARMC6, ARMC7, ARMC9, ARMCX1, ARMCX2, ARMCX3, ARMCX4, ARMCX6, ARMH4, ARNT, ARNT2, ARPC1A, ARPC2, ARPC3, ARPC4, ARPC5, ARPC5L, ARPIN,
ARPP19, ARPP21, ARR3, ARRB1, ARRB2, ARRDC1, ARRDC2, ARRDC3, ARRDC4, ARSA, ARSB, ARSD, ARSF, ARSG, ARSI, ARSJ, ARSK, ARSL, ART1, ART3, ART4, ART5, ARTN, ARV1, ARVCF,
AS3MT, ASAH1, ASAP1, ASAP2, ASAP3, ASB1, ASB10, ASB11, ASB12, ASB13, ASB14, ASB15, ASB16, ASB17, ASB18, ASB2, ASB3, ASB4, ASB5, ASB6, ASB7, ASB8, ASB9, ASCC1, ASCC2,
ASCC3, ASCL1, ASCL4, ASF1A, ASF1B, ASGR1, ASGR2, ASH1L, ASH2L, ASIC1, ASIC2, ASIC3, ASIC4, ASIC5, ASL, ASMT, ASMTL, ASNS, ASNSD1, ASPA, ASPDH, ASPG, ASPH, ASPHD1, ASPHD2,
ASPM, ASPN, ASPRV1, ASPSCR1, ASRGL1, ASS1, ASTE1, ASTN1, ASTN2, ASXL1, ASXL2, ASXL3, ASZ1, ATAD1, ATAD2, ATAD2B, ATAD3A, ATAD3B, ATAD3C, ATAD5, ATAT1, ATCAY, ATE1, ATF1, ATF2,
ATF3, ATF4, ATF5, ATF6, ATF6B, ATF7, ATF7IP, ATF7IP2, ATG10, ATG101, ATG12, ATG13, ATG14, ATG16L1, ATG16L2, ATG2A, ATG2B, ATG3, ATG4A, ATG4B, ATG4C, ATG4D, ATG5, ATG7, ATG9A,
ATG9B, ATIC, ATL1, ATL2, ATL3, ATM, ATMIN, ATN1, ATOH7, ATOH8, ATOX1, ATP10A, ATP10B, ATP10D, ATP11A, ATP11B, ATP11C, ATP12A, ATP13A1, ATP13A2, ATP13A3, ATP13A4, ATP13A5, ATP1A1, ATP1A2,
ATP1A3, ATP1A4, ATP1B1, ATP1B2, ATP1B3, ATP1B4, ATP2A1, ATP2A2, ATP2A3, ATP2B1, ATP2B2, ATP2B3, ATP2B4, ATP2C1, ATP2C2, ATP4A, ATP4B, ATP5F1A, ATP5F1B, ATP5F1C, ATP5F1D, ATP5F1E, ATP5IF1, ATP5MC1, ATP5MC2,
ATP5MC3, ATP5ME, ATP5MF, ATP5MG, ATP5MJ, ATP5PB, ATP5PD, ATP5PF, ATP5PO, ATP6AP1, ATP6AP1L, ATP6AP2, ATP6V0A1, ATP6V0A2, ATP6V0A4, ATP6V0B, ATP6V0C, ATP6V0D1, ATP6V0D2, ATP6V0E1, ATP6V0E2, ATP6V1A, ATP6V1B1, ATP6V1B2, ATP6V1C1,
ATP6V1C2, ATP6V1D, ATP6V1E1, ATP6V1E2, ATP6V1F, ATP6V1G1, ATP6V1G2, ATP6V1H, ATP7A, ATP7B, ATP8A1, ATP8A2, ATP8B1, ATP8B2, ATP8B3, ATP8B4, ATP9A, ATP9B, ATPAF1, ATPAF2, ATR, ATRAID, ATRIP, ATRN, ATRNL1,
ATRX, ATXN1, ATXN10, ATXN1L, ATXN2, ATXN2L, ATXN3, ATXN7, ATXN7L3, AUH, AUNIP, AUP1, AURKA, AURKAIP1, AURKB, AURKC, AVEN, AVIL, AVL9, AVP, AVPI1, AVPR1A, AVPR1B, AVPR2, AWAT1,
AXIN1, AXIN2, AXL, AZGP1, AZI2, AZIN1, AZU1, B2M, B3GALNT1, B3GALNT2, B3GALT1, B3GALT2, B3GALT4, B3GALT5, B3GALT6, B3GAT1, B3GAT2, B3GAT3, B3GLCT, B3GNT1, B3GNT3, B3GNT4, B3GNT5, B3GNT6, B3GNT7,
B3GNT9, B4GALNT1, B4GALNT2, B4GALNT3, B4GALNT4, B4GALT1, B4GALT2, B4GALT3, B4GALT4, B4GALT5, B4GALT6, B4GALT7, B9D1, B9D2, BAALC, BAAT, BABAM1, BABAM2, BACC1, BACE1, BACE2, BACH1, BACH2, BAD, BAG1,
BAG2, BAG3, BAG4, BAG5, BAG6, BAGE2, BAGE3, BAHCC1, BAHD1, BAIAP2, BAIAP2L1, BAIAP2L2, BAIAP3, BAK1, BAMBI, BANF1, BANF2, BANK1, BANP, BAP1, BARD1, BARHL1, BARX1, BARX2, BASP1,
BATF, BATF2, BATF3, BAX, BAZ1A, BAZ1B, BAZ2A, BAZ2B, BBC3, BBOF1, BBOX1, BBS1, BBS10, BBS12, BBS2, BBS4, BBS5, BBS7, BBS9, BBX, BCAM, BCAN, BCAP29, BCAP31, BCAR1,
BCAR3, BCAS1, BCAS2, BCAS3, BCAS4, BCAT1, BCAT2, BCCIP, BCDIN3D, BCHE, BCKDHA, BCKDHB, BCKDK, BCL10, BCL11A, BCL11B, BCL2, BCL2A1, BCL2L1, BCL2L10, BCL2L11, BCL2L12, BCL2L13, BCL2L14, BCL2L15,
BCL2L2, BCL3, BCL6, BCL6B, BCL7A, BCL7B, BCL7C, BCL9, BCL9L, BCLAF1, BCO1, BCO2, BCOR, BCORL1, BCR, BCS1L, BDH1, BDH2, BDKRB1, BDKRB2, BDNF, BDP1, BEAN1, BECN1, BEGAIN,
BEND5, BEND6, BEND7, BEST1, BEST2, BEST3, BET1, BET1L, BEX1, BEX2, BEX4, BEX5, BFAR, BFSP1, BFSP2, BGN, BHLHE40, BHMT, BHMT2, BICC1, BICD1, BICD2, BICDL1, BID, BIK,
BIN1, BIN2, BIN3, BIRC2, BIRC3, BIRC5, BIRC6, BIRC7, BIRC8, BIVM, BKGD, BLCAP, BLID, BLK, BLM, BLMH, BLNK, BLOC1S1, BLOC1S2, BLOC1S3, BLOC1S4, BLOC1S5, BLOC1S6, BLVRA, BLVRB,
BLZF1, BMAL1, BMAL2, BMF, BMI1, BMP1, BMP10, BMP2K, BMP4, BMP5, BMP6, BMP7, BMP8B, BMPER, BMPR1A, BMPR1B, BMPR2, BMS1, BMX, BNC1, BNC2, BNIP1, BNIP2, BNIP3, BNIP3L,
BNIPL, BOC, BOD1, BOD1L1, BOK, BOLA1, BOLA2, BOLA2B, BOLA3, BOLL, BOP1, BORA, BPGM, BPHL, BPI, BPIFA1, BPIFA2, BPIFA3, BPIFB1, BPIFB2, BPIFB3, BPIFB4, BPIFB6, BPIFC, BPNT1,
BPTF, BRAF, BRAP, BRAT1, BRCA1, BRCA2, BRCC3, BRD1, BRD2, BRD3, BRD4, BRD7, BRD8, BRD9, BRDT, BRF1, BRF2, BRI3, BRICD5, BRINP2, BRINP3, BRIP1, BRIX1, BRME1, BRMS1,
BRMS1L, BROX, BRPF1, BRPF3, BRS3, BRSK1, BRSK2, BRWD1, BRWD3, BSCL2, BSG, BSN, BSND, BSPH1, BSPRY, BST1, BST2, BTAF1, BTBD1, BTBD10, BTBD2, BTBD3, BTBD6, BTBD7, BTBD8,
BTBD9, BTC, BTD, BTF3, BTG1, BTG2, BTG3, BTG4, BTK, BTLA, BTN1A1, BTN2A1, BTN2A2, BTN3A1, BTN3A2, BTN3A3, BTNL3, BTNL8, BTNL9, BTRC, BUB1, BUB1B, BUB3, BUD13, BUD31,
BYSL, BZW1, BZW2, C10orf105, C10orf90, C11orf24, C11orf52, C11orf68, C11orf87, C12orf57, C14orf119, C14orf132, C14orf180, C14orf39, C14orf93, C15orf61, C15orf62, C16orf46, C16orf54, C16orf78, C16orf89, C17orf67, C17orf78, C18orf32, C18orf54,
C19orf12, C19orf18, C19orf33, C19orf47, C1D, C1GALT1, C1GALT1C1, C1orf115, C1orf116, C1orf159, C1orf162, C1orf174, C1orf198, C1orf35, C1orf52, C1orf54, C1orf56, C1orf87, C1QA, C1QB, C1QBP, C1QC, C1QL1, C1QL3, C1QL4,
C1QTNF1, C1QTNF2, C1QTNF3, C1QTNF4, C1QTNF5, C1QTNF6, C1QTNF7, C1QTNF8, C1QTNF9, C1QTNF9B, C1R, C1RL, C1S, C2, C20orf141, C2CD2, C2CD2L, C2CD3, C2CD4A, C2CD5, C2orf15, C2orf66, C2orf69, C3, C3AR1,
C3orf18, C3orf38, C3orf52, C3P1, C4A, C4B, C4BPA, C4BPB, C5, C5AR1, C5AR2, C5orf15, C5orf46, C6, C6orf120, C6orf136, C6orf15, C6orf47, C6orf58, C6orf62, C6orf89, C7, C8A, C8B, C8G,
C8orf44, C9, C9orf57, C9orf72, C9orf78, CA1, CA10, CA11, CA12, CA13, CA14, CA2, CA3, CA4, CA5A, CA5B, CA5BP1, CA7, CA8, CA9, CAAP1, CAB39, CAB39L, CABIN1, CABLES1,
CABLES2, CABP1, CABP2, CABP4, CABP5, CABP7, CABS1, CABYR, CACFD1, CACHD1, CACNA1A, CACNA1B, CACNA1C, CACNA1D, CACNA1E, CACNA1F, CACNA1G, CACNA1H, CACNA1I, CACNA1S, CACNA2D1, CACNA2D2, CACNA2D3, CACNA2D4, CACNB1,
CACNB2, CACNB3, CACNB4, CACNG1, CACNG2, CACNG3, CACNG4, CACNG5, CACNG6, CACNG7, CACNG8, CACTIN, CACUL1, CACYBP, CAD, CADM1, CADM2, CADM3, CADM4, CADPS, CADPS2, CALB1, CALB2, CALCA, CALCB,
CALCOCO1, CALCOCO2, CALCR, CALCRL, CALD1, CALHM1, CALHM2, CALHM3, CALM1, CALM2, CALM3, CALML3, CALML4, CALML5, CALML6, CALN1, CALR, CALR3, CALU, CALY, CAMK1, CAMK1D, CAMK2A, CAMK2B, CAMK2D,
CAMK2G, CAMK2N1, CAMK2N2, CAMK4, CAMKK1, CAMKK2, CAMKMT, CAMKV, CAMLG, CAMP, CAMSAP1, CAMSAP2, CAMSAP3, CAMTA1, CAMTA2, CAND1, CAND2, CANT1, CANX, CAP1, CAP2, CAPG, CAPN1, CAPN10, CAPN11,
CAPN12, CAPN13, CAPN14, CAPN15, CAPN2, CAPN3, CAPN5, CAPN6, CAPN7, CAPN8, CAPN9, CAPNS1, CAPRIN1, CAPRIN2, CAPS, CAPS2, CAPSL, CAPZA1, CAPZA2, CAPZA3, CAPZB, CARD10, CARD11, CARD14, CARD16,
CARD17P, CARD19, CARD6, CARD8, CARD9, CARF, CARHSP1, CARM1, CARNS1, CARS1, CARS2, CARTPT, CASC3, CASD1, CASK, CASKIN1, CASKIN2, CASP10, CASP14, CASP2, CASP3, CASP4, CASP5, CASP6, CASP7,
CASP8, CASP8AP2, CASP9, CASQ1, CASQ2, CASR, CASS4, CAST, CASZ1, CAT, CATIP, CATSPER1, CATSPER2, CATSPER3, CATSPERB, CATSPERD, CATSPERE, CATSPERG, CAV1, CAV2, CAV3, CBARP, CBFA2T2, CBFA2T3, CBFB,
CBL, CBLB, CBLC, CBLL1, CBLN1, CBLN2, CBLN4, CBR1, CBR3, CBR4, CBS, CBX1, CBX2, CBX3, CBX4, CBX5, CBX6, CBX7, CBX8, CBY1, CC2D1A, CC2D1B, CC2D2A, CCAR1, CCAR2,
CCBE1, CCDC106, CCDC107, CCDC110, CCDC124, CCDC125, CCDC126, CCDC134, CCDC136, CCDC137, CCDC14, CCDC15, CCDC167, CCDC174, CCDC180, CCDC181, CCDC184, CCDC25, CCDC28B, CCDC3, CCDC30, CCDC39, CCDC40, CCDC47, CCDC50,
CCDC51, CCDC59, CCDC6, CCDC61, CCDC62, CCDC66, CCDC70, CCDC77, CCDC78, CCDC8, CCDC80, CCDC85B, CCDC86, CCDC87, CCDC88A, CCDC88B, CCDC88C, CCDC89, CCDC9, CCDC90B, CCDC91, CCDC92, CCDC9B, CCHCR1, CCIN,
CCK, CCKAR, CCKBR, CCL1, CCL11, CCL13, CCL14, CCL15, CCL16, CCL17, CCL18, CCL19, CCL2, CCL20, CCL21, CCL22, CCL23, CCL24, CCL25, CCL26, CCL27, CCL28, CCL3, CCL3L1, CCL4,
CCL4L1, CCL4L2, CCL5, CCL7, CCL8, CCM2, CCNA1, CCNA2, CCNB1, CCNB1IP1, CCNB2, CCNB3, CCNC, CCND1, CCND2, CCND3, CCNDBP1, CCNE1, CCNE2, CCNF, CCNG1, CCNG2, CCNH, CCNI, CCNI2,
CCNJ, CCNJL, CCNK, CCNL1, CCNL2, CCNO, CCNT1, CCNT2, CCNY, CCNYL1, CCP110, CCPG1, CCR1, CCR2, CCR3, CCR4, CCR5, CCR6, CCR7, CCR8, CCRL2, CCS, CCSAP, CCSER2, CCT2,
CCT3, CCT4, CCT5, CCT6A, CCT6B, CCT7, CCT8, CCT8L2, CCZ1, CCZ1B, CD109, CD14, CD151, CD160, CD163, CD163L1, CD164, CD177, CD180, CD19, CD1A, CD1B, CD1C, CD1D, CD1E,
CD2, CD200, CD200R1, CD200R1L, CD207, CD209, CD22, CD226, CD24, CD244, CD247, CD248, CD27, CENPS, CFAP263, CFAP298, CFAP410, CFAP418, CFAP65, CFAP68, CFAP95, CHLSN, COA8, COQ8A, COQ8B,
COXFA4L3, CPLANE1, CRYBG1, CRYBG2, CSTPP1, CYBC1, CYREN, CZIB, DEPP1, DEUP1, DGLUCY, DIPK2A, DMAC2, DMAC2L, DNAAF19, DUSP15, ECRG4, EMSY, EPOP, ERG28, FAAP100, FAAP20, FAAP24, FAM174C, FAM194C,
FAM241A, FAM241B, FIMP1, FLACC1, FMC1, FNDC11, FSAF1, GATD3, GCNA, GET3, GOLM2, GPAT3, GPAT4, GPRASP3, GRK2, GRK3, HIKESHI, HPF1, INTS13, IRX2-DT, JAML, JHY, KASH5, KCNJ5-AS1, KNL1,
KPLCE, KYAT1, KYAT3, LINC02691, LINC02903, LINC02905, LMTK1, LRMDA, LTAP1, MACIR, MAIP1, MAPDA, MCUB, MICOS13, MIR9-1HG, MISO1, MPIG6B, MTNAP1, MTRES1, MTRFR, NAXD, NAXE, NCBP3, ODAD1, ODAD2,
ODAPH, ODR4, PAXX, PCOTH, PGGHG, PKD1L1-AS1, POPDC1, PPDPFL, PRMT2IP, QTGAL, RHEX, RLIG1, RMC1, RMP64, RPP38-DT, RTL10, RTRAF, RUSF1, S1PR3, SAMTOR, SELENOH, SGF29, SLC19A4P, SLF1, SMIM29,
SNHG28, SOFU1, SPACA9, SPACDR, SPATA31H1, SPEM2, SPMIP6, SPOUT1, SPRING1, STUM, SVBP, TCIM, TEKTL1, TERB1, TLE5, TMEM266, TMEM267, TMEM268, TMEM273, TRMO, TSBP1, TSLIG2, TSPOAP1, TWNK, UQCC4,
UQCC6, VMA22, VPS35L, VPS50, VSIR, WASHC3, YJU2B, YWHAH-AS1, ZNF22-AS1, ZNG1A, ZNG1B, ZNG1C, ZNG1E, ZSWIM9
